Organism: Mus musculus
Source: TransmiR v3, ChIP-seq

Level 1: binding at a predicted promoter (60):
mmu-mir-6347 mmu-mir-5136 mmu-mir-8107 mmu-mir-5623 mmu-mir-339 mmu-mir-709 mmu-mir-12192 mmu-mir-20a mmu-mir-6899 mmu-mir-484 mmu-mir-5615-1 mmu-mir-22 mmu-mir-1956 mmu-mir-7012 mmu-mir-6930 mmu-mir-3473d mmu-mir-138-2 mmu-mir-7658 mmu-mir-5104b mmu-mir-497b mmu-mir-18a mmu-mir-101a mmu-mir-6927 mmu-mir-8091 mmu-mir-718
mmu-mir-5627 mmu-mir-12197 mmu-mir-6236 mmu-mir-12202 mmu-mir-17 mmu-mir-12206 mmu-mir-6926 mmu-mir-3063 mmu-mir-12188 mmu-mir-1934 mmu-mir-6958 mmu-mir-688 mmu-mir-5620 mmu-mir-3960 mmu-mir-5119 mmu-mir-5106 mmu-mir-1946b mmu-mir-101c mmu-mir-695 mmu-mir-2861 mmu-mir-1933 mmu-mir-7666 mmu-mir-142b mmu-mir-1945 mmu-mir-342
mmu-mir-19a mmu-mir-92a-1 mmu-mir-12185 mmu-mir-219a-1 mmu-mir-12191 mmu-mir-19b-1 mmu-mir-6385 mmu-mir-8120 mmu-mir-3569 mmu-mir-3473c

Level 2: binding at a promoter supported by high-throughput data (232):
mmu-let-7a-1, mmu-let-7d, mmu-let-7f-1, mmu-let-7f-2, mmu-let-7g, mmu-let-7i, mmu-mir-101b, mmu-mir-103-1, mmu-mir-103-2, mmu-mir-106b, mmu-mir-1191a, mmu-mir-1192, mmu-mir-1291, mmu-mir-1306, mmu-mir-130a, mmu-mir-130b, mmu-mir-140, mmu-mir-142a, mmu-mir-148b, mmu-mir-151, mmu-mir-155, mmu-mir-15b, mmu-mir-16-2, mmu-mir-1839, mmu-mir-1843b,
mmu-mir-186, mmu-mir-1892, mmu-mir-1893, mmu-mir-1894, mmu-mir-1898, mmu-mir-191, mmu-mir-1927, mmu-mir-1930, mmu-mir-1938, mmu-mir-1942, mmu-mir-1947, mmu-mir-1949, mmu-mir-1957a, mmu-mir-1958, mmu-mir-1960, mmu-mir-1967, mmu-mir-1981, mmu-mir-1982, mmu-mir-1b, mmu-mir-207, mmu-mir-21a, mmu-mir-25, mmu-mir-290a, mmu-mir-291a, mmu-mir-291b,
mmu-mir-292a, mmu-mir-293, mmu-mir-294, mmu-mir-295, mmu-mir-301b, mmu-mir-3058, mmu-mir-3061, mmu-mir-3062, mmu-mir-3064, mmu-mir-3066, mmu-mir-3067, mmu-mir-3068, mmu-mir-3076, mmu-mir-3077, mmu-mir-3082, mmu-mir-3084-1, mmu-mir-3084-2, mmu-mir-3091, mmu-mir-3092, mmu-mir-3094, mmu-mir-3098, mmu-mir-30a, mmu-mir-30c-1, mmu-mir-30c-2, mmu-mir-30e,
mmu-mir-3112, mmu-mir-3113, mmu-mir-32, mmu-mir-320, mmu-mir-324, mmu-mir-33, mmu-mir-335, mmu-mir-3473e, mmu-mir-3473g, mmu-mir-350, mmu-mir-3535, mmu-mir-3572, mmu-mir-3618, mmu-mir-3620, mmu-mir-423, mmu-mir-425, mmu-mir-491, mmu-mir-5107, mmu-mir-5113, mmu-mir-5114, mmu-mir-5121, mmu-mir-5122, mmu-mir-5123, mmu-mir-5125, mmu-mir-5130,
mmu-mir-5131, mmu-mir-5132, mmu-mir-5133, mmu-mir-5134, mmu-mir-5618, mmu-mir-5619, mmu-mir-5622, mmu-mir-598, mmu-mir-6345, mmu-mir-6371, mmu-mir-6391, mmu-mir-6399, mmu-mir-6516, mmu-mir-664, mmu-mir-677, mmu-mir-686, mmu-mir-6897, mmu-mir-6898, mmu-mir-6900, mmu-mir-6902, mmu-mir-6904, mmu-mir-6910, mmu-mir-6912, mmu-mir-6913, mmu-mir-692-2,
mmu-mir-692-3, mmu-mir-6920, mmu-mir-6928, mmu-mir-6931, mmu-mir-6935, mmu-mir-6936, mmu-mir-6943, mmu-mir-6945, mmu-mir-6947, mmu-mir-6948, mmu-mir-6951, mmu-mir-6952, mmu-mir-6953, mmu-mir-6955, mmu-mir-6961, mmu-mir-6965, mmu-mir-6967-1, mmu-mir-6967-2, mmu-mir-6968, mmu-mir-6975, mmu-mir-6976, mmu-mir-6979, mmu-mir-6984, mmu-mir-6986, mmu-mir-6988,
mmu-mir-6992, mmu-mir-6994, mmu-mir-6996, mmu-mir-6997, mmu-mir-6998, mmu-mir-6999, mmu-mir-7002, mmu-mir-7003, mmu-mir-7006, mmu-mir-7008, mmu-mir-7015, mmu-mir-7018, mmu-mir-7021, mmu-mir-7024, mmu-mir-7026, mmu-mir-7027, mmu-mir-7029, mmu-mir-7033, mmu-mir-7036b, mmu-mir-7038, mmu-mir-704, mmu-mir-7042, mmu-mir-7045, mmu-mir-7049, mmu-mir-7053,
mmu-mir-7054, mmu-mir-706, mmu-mir-7061, mmu-mir-7063, mmu-mir-7065, mmu-mir-7067, mmu-mir-7068, mmu-mir-7069, mmu-mir-7070, mmu-mir-7079, mmu-mir-7081, mmu-mir-7082, mmu-mir-7084, mmu-mir-7089, mmu-mir-7090, mmu-mir-7116, mmu-mir-7119, mmu-mir-719, mmu-mir-7213, mmu-mir-7219, mmu-mir-7237, mmu-mir-7238, mmu-mir-744, mmu-mir-7578, mmu-mir-761,
mmu-mir-7647, mmu-mir-7648, mmu-mir-7650, mmu-mir-7652, mmu-mir-7653, mmu-mir-7654, mmu-mir-7655, mmu-mir-7657, mmu-mir-7661, mmu-mir-7662, mmu-mir-7663, mmu-mir-7664, mmu-mir-7665, mmu-mir-7669, mmu-mir-7670, mmu-mir-7674, mmu-mir-7675, mmu-mir-7682, mmu-mir-7a-1, mmu-mir-8092, mmu-mir-8093, mmu-mir-8094, mmu-mir-8097, mmu-mir-8100, mmu-mir-8108,
mmu-mir-8112, mmu-mir-8114, mmu-mir-8118, mmu-mir-872, mmu-mir-877, mmu-mir-93, mmu-mir-98

Transcription factor: Supt5 (suppressor of Ty 5, DSIF elongation factor subunit)
